Organism: Homo sapiens
Source: Enrichr library PFOCR Pathways 2023
Set type: genes read from a pathway figure of a published paper
Resource: https://pfocr.wikipathways.org/

Genes (12):
CIT EDA EMD FES IDNK LCT MAL MET MTR PTS RPE TRG

Set: PMC7578404 F3
Study: PMC7578404
